Organism: Homo sapiens
Source: Probes & Drugs

Targets (4):
- TKT (transketolase): biochemical pActivity 4.35
- TK1 (thymidine kinase 1): biochemical pActivity 5.06; cellular pActivity 6.2
- DNK: biochemical pActivity 5.48
- TK2 (thymidine kinase 2): biochemical pActivity 5.82

Compound: PD179239
